# urate transmembrane transporter activity

Organism: Homo sapiens
Source: Harmonizome dataset GO Molecular Function Annotations 2025
Set type: molecular function
Association: gene-molecular function associations from curated gene annotations
Measurement: association by literature curation

Catalysis of the transfer of urate from one side of the membrane to the other. Urate is the anion of uric acid, 2,6,8-trioxypurine, the end product of purine metabolism in certain mammals and the main excretory product in uricotelic animals. (Gene Ontology, GO_0015143)

Genes (9):
- ABCC4 (ATP binding cassette subfamily C member 4 (PEL blood group))
- ABCG2 (ATP binding cassette subfamily G member 2 (JR blood group))
- SLC17A2 (solute carrier family 17 member 2)
- SLC17A3 (solute carrier family 17 member 3)
- SLC17A4 (solute carrier family 17 member 4)
- SLC22A12 (solute carrier family 22 member 12)
- SLC22A13 (solute carrier family 22 member 13)
- SLC23A1 (solute carrier family 23 member 1)
- SLC2A9 (solute carrier family 2 member 9)

Link: http://amigo.geneontology.org/amigo/term/GO:0015143
